Organism: Homo sapiens
Source: Harmonizome dataset InterPro Predicted Protein Domain Annotations
Set type: protein domain
Association: protein-protein domain associations by sequence similarity to domain signatures
Measurement: association by computational motif search

Genes (75):
CAMSAP3, SPTBN5, IQGAP2, LCP1, GAS2L2, NAV3, NAV2, ACTN1, DMD, LRCH3, GAS2, ACTN4, DST, ACTN3, FLNA, LMO7, SYNE1, VAV1, LIMCH1, PARVG, ARHGEF6, PLS1, IQGAP1, TAGLN2, CLMN,
SPEF1, PLS3, MICAL1, MACF1, DIXDC1, GAS2L3, UTRN, CNN1, SPEF2, GAS2L1, MAPRE1, EHBP1L1, VAV2, FLNC, CFAP47, MICAL2, EHBP1, SPTBN2, SYNE2, SPTB, IQGAP3, SMTNL2, ARHGEF7, MAPRE3, LRCH1,
LRCH4, PARVB, CNN3, LRCH2, ACTN2, CNN2, MICALL1, PLEC, TAGLN3, MICAL3, SPTBN4, VAV3, FLNB, CAMSAP2, SPECC1, TAGLN, PARVA, MAPRE2, CAMSAP1, SMTN, ASPM, SPTBN1, MICALL2, CEP95, SPECC1L

Set: Calponin homology domain
Link: https://www.ebi.ac.uk/interpro/entry/IPR001715
